Organism: Saccharomyces cerevisiae S288C
Source: Saccharomyces Genome Database phenotype annotations

Genes whose perturbation gives this phenotype (5):
- BUD16 (putative pyridoxal kinase BUD16): null, classical genetics, significantly reduced growth of yeast in minimal media supplemented with N4-acetylcytosine as a sour PMID:40732016
- FCY1 (cytosine deaminase): null, classical genetics, significantly reduced growth of yeast in minimal media supplemented with N4-acetylcytosine as a sour PMID:40732016
- FCY21 (purine-cytosine permease): null, classical genetics, significantly reduced growth of yeast in minimal media supplemented with N4-acetylcytosine as a sour PMID:40732016
- FUR4 (uracil permease): null, classical genetics, significantly reduced growth of yeast in minimal media supplemented with N4-acetylcytosine as a sour PMID:40732016
- GND1 (phosphogluconate dehydrogenase (decarboxylating) GND1): null, classical genetics, significantly reduced growth of yeast in minimal media supplemented with N4-acetylcytosine as a sour PMID:40732016

Phenotype: nutrient utilization: decreased (N(4)-acetylcytosine)
Parent terms: is a nutrient utilization: decreased
